Organism: Rattus norvegicus
Source: Gene Ontology annotations
Aspect: biological process
Evidence codes: IBA biological aspect of ancestor; IEA electronic annotation; ISO sequence orthology; ISS sequence or structural similarity

Genes annotated directly (3):
- Hoxc6 (homeo box C6): acts upstream of or within, ISO | involved in, IEA
- Hoxa5 (homeo box A5): acts upstream of or within, ISO | involved in, IEA
- Hoxc5 (homeo box C5): acts upstream of or within, ISO | involved in, IEA

Genes annotated directly: involved in, ISO (8):
Ednra Etl4 Hoxa2 Nog Pcsk5 Rbp4 Scx Wnt5a

Genes annotated directly: acts upstream of or within, ISO (30):
Nkx3-2, Sp3, Hsd17b7, Dlk1, Dlx2, Hoxa3, Dmrt2, Tapt1, Cdk20, Mks1, Pcgf2, Sp1, Hoxd9, Hoxb9, Shh, Hoxa9, Pax7, Slc35d1, Hoxd1, Acvr2a, Bmi1, Mosmo, Mbtd1, Gas1, Tbxt,
Pbx1, Hoxc9, Fgf9, Dlx1, Bmp4

Genes annotated directly: involved in, IBA (8):
- Dlx3 (distal-less homeobox 3)
- Dlx4 (distal-less homeobox 4)
- Dlx5 (distal-less homeobox 5)
- Dlx6 (distal-less homeobox 6)
- Obox2 (oocyte specific homeobox 2)
- Obox2l2 (oocyte specific homeobox 2 like 2)
- Ucma (upper zone of growth plate and cartilage matrix associated)
- Ventx (VENT homeobox)

Genes annotated directly: involved in, IEA; ISO (4):
Col1a1, Hand2, Sulf2, Wnt11

Genes annotated directly: involved in, ISS; ISO (4):
- Sulf1 (sulfatase 1)
- Xylt1 (xylosyltransferase 1)
- Deaf1 (DEAF1 transcription factor)
- Ctdspl2 (CTD small phosphatase like 2)

Further genes annotated to more specific terms (94):
- Ihh (Indian hedgehog signaling molecule)
- Tgfb3 (transforming growth factor, beta 3)
- Six1 (SIX homeobox 1)
- Mthfd1l (methylenetetrahydrofolate dehydrogenase (NADP+ dependent) 1-like)
- Foxc2 (forkhead box C2)
- Hoxb1 (homeo box B1)
- Six4 (SIX homeobox 4)
- Zeb1 (zinc finger E-box binding homeobox 1)
- Osr2 (odd-skipped related transcription factor 2)
- Men1 (menin 1)
- Tbx1 (T-box transcription factor 1)
- Med12 (mediator complex subunit 12)
- Flvcr1 (FLVCR choline and heme transporter 1)
- Bmp7 (bone morphogenetic protein 7)
- Hoxd11 (homeobox D11)
- Nodal (nodal growth differentiation factor)
- Col2a1 (collagen type II alpha 1 chain)
- Gnas (GNAS complex locus)
- Fgfr2 (fibroblast growth factor receptor 2)
- Mycn (MYCN proto-oncogene, bHLH transcription factor)
- Ext1 (exostosin glycosyltransferase 1)
- Irx5 (iroquois homeobox 5)
- Hoxb3 (homeo box B3)
- Mmp16 (matrix metallopeptidase 16)
- Gli3 (GLI family zinc finger 3)
- Asxl2 (ASXL transcriptional regulator 2)
- Hyal1 (hyaluronidase 1)
- Alx3 (ALX homeobox 3)
- Dlg1 (discs large MAGUK scaffold protein 1)
- Alx4 (ALX homeobox 4)
- Megf8 (multiple EGF-like-domains 8)
- Grhl2 (grainyhead-like transcription factor 2)
- LOC103692755 (polycomb group RING finger protein 2-like)
- Smad2 (SMAD family member 2)
- Fgf8 (fibroblast growth factor 8)
- Chst11 (carbohydrate sulfotransferase 11)
- Mef2c (myocyte enhancer factor 2C)
- Hoxa1 (homeobox A1)
- Nipbl (NIPBL, cohesin loading factor)
- Prrx2 (paired related homeobox 2)
- Wdr19 (WD repeat domain 19)
- Alx1 (ALX homeobox 1)
- Dscaml1 (DS cell adhesion molecule-like 1)
- Ctnnb1 (catenin beta 1)
- Pax5 (paired box 5)
- Twist2 (twist family bHLH transcription factor 2)
- Shox2 (SHOX homeobox 2)
- Hoxd4 (homeo box D4)
- Satb2 (SATB homeobox 2)
- Hoxb4 (homeo box B4)
- Tgfb2 (transforming growth factor, beta 2)
- Dync2i1 (dynein 2 intermediate chain 1)
- Smad3 (SMAD family member 3)
- Slc39a1 (solute carrier family 39 member 1)
- Sox11 (SRY-box transcription factor 11)
- Tgfbr1 (transforming growth factor, beta receptor 1)
- Fuz (fuzzy planar cell polarity protein)
- Tgfbr2 (transforming growth factor, beta receptor 2)
- Twist1 (twist family bHLH transcription factor 1)
- Myf5 (myogenic factor 5)
- Eif4a3 (eukaryotic translation initiation factor 4A3)
- Six2 (SIX homeobox 2)
- Runx2 (RUNX family transcription factor 2)
- Hoxb2 (homeobox B2)
- LOC134479587 (polycomb group RING finger protein 2-like)
- Gsc (goosecoid homeobox)
- Hoxd10 (homeo box D10)
- Ift140 (intraflagellar transport 140)
- Wnt9a (Wnt family member 9A)
- Wnt9b (Wnt family member 9B)
- Slc39a3 (solute carrier family 39 member 3)
- Col11a1 (collagen type XI alpha 1 chain)
- Mmp14 (matrix metallopeptidase 14)
- Tfap2a (transcription factor AP-2 alpha)
- Mdfi (MyoD family inhibitor)
- Hoxa4 (homeo box A4)
- Setd2 (SET domain containing 2, histone lysine methyltransferase)
- Hoxb7 (homeo box B7)
- Eya1 (EYA transcriptional coactivator and phosphatase 1)
- Hoxc11 (homeobox C11)
- Hoxa7 (homeobox A7)
- Osr1 (odd-skipped related transcription factor 1)
- Ndst1 (N-deacetylase and N-sulfotransferase 1)
- Hspg2 (heparan sulfate proteoglycan 2)
- Tbx15 (T-box transcription factor 15)
- Tulp3 (TUB like protein 3)
- Prrx1 (paired related homeobox 1)
- Hoxa11 (homeobox A11)
- Hoxb8 (homeo box B8)
- Hoxd3 (homeo box D3)
- Slc2a10 (solute carrier family 2 member 10)
- Rdh10 (retinol dehydrogenase 10)
- Lhx1 (LIM homeobox 1)
- Pdgfra (platelet derived growth factor receptor alpha)

GO term: embryonic skeletal system development
The process, occurring during the embryonic phase, whose specific outcome is the progression of the skeleton over time, from its formation to the mature structure.
Identifier: GO:0048706
Synonyms: embryonic skeletal development
Parent terms: is a skeletal system development; part of chordate embryonic development
Child terms with annotated genes: embryonic skeletal system morphogenesis (104); embryonic skeletal joint development (15)
